sequence-specific DNA binding
Candida parapsilosis CDC317, Gene Ontology annotations

Binding to DNA of a specific nucleotide composition, e.g. GC-rich DNA binding, or with a specific sequence motif or type of DNA e.g. promotor binding or rDNA binding.

Identifier: GO:0043565
Synonyms: sequence specific DNA binding
Parent terms: is a DNA binding
Child terms with annotated genes: telomeric repeat DNA binding (4); sequence-specific single stranded DNA binding (2); sequence-specific double-stranded DNA binding (13)
Aspect: molecular function
Evidence codes: IEA electronic annotation

Genes annotated directly: enables, IEA (15):
- ASH1 (DNA-binding transcription repressor)
- BRG1 (GATA-type transcription factor BRG1)
- CPAR2_206370 (uncharacterized protein)
- CPAR2_501260 (uncharacterized protein)
- CPAR2_501880 (uncharacterized protein)
- CPAR2_804580 (uncharacterized protein)
- CPAR2_808150 (uncharacterized protein)
- CTA8 (stress-responsive transcription factor)
- FHL1 (Fhl1p)
- GLN3 (nitrogen-responsive transcriptional regulator)
- HAP31 (Hap31p)
- HCM1 (Hcm1p)
- SFL2 (Sfl2p)
- SFU1 (Sfu1p)
- SKN7 (kinase-regulated stress-responsive transcription factor)

Further genes annotated to more specific terms (16):
BRF1, CAP1, CAS1, CPAR2_400480, CPAR2_404980, CPAR2_803330, MCM1, MTP1, POL1, POL5, RPO41, SWI4, SWI6, TBF1, TBP1, TEN1
